# C-4 methylsterol oxidase activity

Organism: Candida tropicalis MYA-3404
Source: Gene Ontology annotations
Aspect: molecular function
Evidence codes: IEA electronic annotation

Catalysis of the reaction: 4,4-dimethyl-5alpha-cholest-7-en-3beta-ol + 6 Fe(II)-[cytochrome b5] + 5 H+ + 3 O2 = 4alpha-carboxy-4beta-methyl-5alpha-cholest-7-ene-3beta-ol + 6 Fe(III)-[cytochrome b5] + 4 H2O.

Genes annotated directly (1):
- ERG251 (Erg251p): enables, IEA

Identifier: GO:0000254
Synonyms: 4-methylsterol oxidase activity
Parent terms: is a oxidoreductase activity, acting on paired donors, with incorporation or reduction of molecular oxygen, another compound as one donor, and incorporation of one atom of oxygen
